Organism: Mus musculus
Source: Enrichr library MGI Mammalian Phenotype 2017
Set type: genes associated with a phenotype

Genes (332):
Abcd1, Abcd2, Abl2, Ccr9, Adam11, Adamts4, Adamts7, Adcy5, Afg3l2, Aga, Agl, Akap5, Alpl, Als2, Anp32e, Apc2, Arcn1, Arhgap32, Arsa, Arx, Aspa, Astn1, Atg4b, Atm, Atp1b2,
Atp2b2, Atp7a, Atxn1, Atxn2, Atxn3, Atxn7, B3galt2, B4galt2, Bace1, Barhl2, Bckdk, Bdnf, Bicd2, Bmp7, Brinp1, C1ql3, C9orf72, Ca8, Cacna1a, Cacna1c, Cacna1g, Cacna2d2, Cacnb4, Cacng2, Cadps2,
Calb2, Camk2b, Camk4, Cbln1, Cckbr, Ccn4, Cdk5r1, Cdkl5, Celsr3, Cend1, Cers6, Ciz1, Clcn3, Cldn11, Cldn19, Clip2, Cln3, CMAHP, Cntn6, Cntnap1, Cox6a1, Cp, Cpeb4, Cplx2, Crebbp,
Csf1r, Cstb, Ctnnb1, Ctnnd2, Cybb, Dbnl, Ddc, Dlg4, Dmd, Dnajc5, Dner, Dock3, Drd1, Drd2, Dscam, Dst, Dtna, Dync1h1, Ebf2, Eef1a2, Efnb3, Egr2, Eif2b5, Elavl3, Elavl4,
Elfn1, Emd, En1, En2, Epm2a, Ercc6, Faf1, Fas, Fbxo41, Fev, Fgf14, Fig4, Fign, Fmr1, Foxp2, Frzb, Fxr2, Gaa, Gabra1, Gabrb3, Gars1, Gas7, Gbx1, Gcdh, Gdap1,
Gdf15, Gigyf2, Glra1, Gm2a, Gnao1, Gnaq, Gnptab, Gpr37, Gria2, Gria3, Grid2, Grin1, Grin2a, Grin2b, Grin2c, Grin3b, Grm2, Grm7, Grn, Gtf2ird1, Hax1, Hcn2, Herc1, Hexb, Hfe,
Hipk2, Hoxc10, Hprt1, Hsd17b2, Hsd17b4, Hspd1, Htr2c, Htt, Igdcc3, Il10, Ip6k3, Ireb2, Itpr1, Itsn1, Jakmip1, Jph3, Kcna2, KCNE1B, Kcnj11, Kcnma1, Kcnq1, Kif1b, Klc1, Klf9, Klhl1,
L1cam, Lmna, Lrp2, Mafg, Mapk10, Mapk6, Mapk8ip2, Mapt, Mbd5, Mcoln3, Mecp2, Met, Mid1, Mir145a, Mag, Psap, Mtmr14, Musk, Myh10, Myo15a, Myo5a, Naglu, Ncoa1, Ndn, Ndufs4,
Nes, Neurod2, Nf1, Nf2, Nkx2-1, Nkx6-2, Nlgn3, Nlk, Nox3, Npas3, Npc1, Nr4a2, Nrcam, Nrdc, Ntf5, Ntrk3, Ntsr1, Nxph3, Oca2, Olfm2, Opa1, Otog, Otop1, Pafah1b1, Park7,
Pcdh15, Pcdh9, Pde10a, Pfdn1, Pitrm1, Pitx3, Pla2g6, Plcb4, Plp1, Ppp2r5d, Ppt1, Prex2, Mbp, Prkar2b, Prkn, Prx, Ptpn4, Ptprg, Ptprr, Ptprz1, Pmp22, Qki, Rab18, Rai1, Reln,
Rgs4, Rhbdf1, Rnf103, Rora, Rorb, Rpl27a, Rps6ka3, Rtn4r, Sacs, Sbf2, Scn4a, Scn8a, Selenop, Sez6, Sez6l, Sgce, Shank1, Shank2, Shank3, Sigmar1, Slc12a6, Slc17a7, Slc18a2, Slc18a3, Slc25a12,
Slc26a4, Slc2a1, Slc6a3, Slc6a8, Slc7a8, Slc8a3, Smpd1, Snap25, Snca, Snph, Sod1, Sp4, Spart, Spast, Spg7, Sptbn2, Ss18l1, Sstr2, Sun1, Surf1, Syne1, Syt2, Syt4, Tacr1, Tcap,
Timm23, Tlr3, Tlx3, Tmco1, Tmod2, Tmprss3, Tnf, Tor1a, Tpp1, Trak1, Trib2, Trim32, Trmt1l, Trpv1, Ttpa, Ube3a, Ube4b, Ubr1, Uchl1, Usp14, Vapb, Vcp, Vdr, Vegfa, Vim,
Vipr1, Vps13a, Wasf1, Zdhhc17, Zfp106, Zfyve26, Zscan10

Gene list: MP:0001405 impaired coordination
